Organism: Bos taurus
Source: Gene Ontology annotations
Aspect: biological process
Evidence codes: IEA electronic annotation

Genes annotated directly (1):
- SLC5A10 (solute carrier family 5 member 10): involved in, IEA

GO term: mannose transmembrane transport
The process in which mannose is transported across a lipid bilayer, from one side of a membrane to the other. Mannose is the aldohexose manno-hexose, the C-2 epimer of glucose. The D-(+)-form is widely distributed in mannans and hemicelluloses and is of major importance in the core oligosaccharide of N-linked oligosaccharides of glycoproteins.
Identifier: GO:0015761
Parent terms: is a hexose transmembrane transport
